GO term: NAD(P)H oxidase H2O2-forming activity
Species: Rattus norvegicus
Database: Gene Ontology annotations
Description: Catalysis of the reaction: NAD(P)H + H+ + O2 = NAD(P)+ + H2O2.
Identifier: GO:0016174
Parent terms: is a oxidoreductase activity, acting on NAD(P)H, oxygen as acceptor
Aspect: molecular function
Evidence codes: IBA biological aspect of ancestor; IDA direct assay; IEA electronic annotation; IMP mutant phenotype; ISO sequence orthology; ISS sequence or structural similarity

Genes annotated directly (15):
- Aifm1 (apoptosis inducing factor, mitochondria associated 1): enables, ISS; IBA; IEA; ISO
- Cybb (cytochrome b-245 beta chain): enables, IBA
- Cyb5r4 (cytochrome b5 reductase 4): enables, ISO
- Txnrd1 (thioredoxin reductase 1): enables, IDA PMID:16481328
- Mical2 (microtubule associated monooxygenase, calponin and LIM domain containing 2): enables, ISO
- Fmo5 (flavin containing dimethylaniline monoxygenase 5): enables, IEA; ISS; ISO
- Pyroxd1 (pyridine nucleotide-disulphide oxidoreductase domain 1): enables, ISS; IEA; ISO
- Nox3 (NADPH oxidase 3): enables, IBA
- Nox1 (NADPH oxidase 1): enables, IMP PMID:28317735; IBA
- Duox1 (dual oxidase 1): enables, IEA; ISS; IBA; ISO
- Mical1 (microtubule associated monooxygenase, calponin and LIM domain containing 1): enables, IEA; ISS; ISO
- Fmo9 (flavin containing monooxygenase 9): enables, IEA
- Nox4 (NADPH oxidase 4): enables, IDA PMID:11348997; IEA; ISS; IBA; 1 more
- Kmo (kynurenine 3-monooxygenase): enables, ISS; IEA; ISO
- Duox2 (dual oxidase 2): enables, IEA; ISS; IBA; ISO

Shown not to apply (1):
- Cyb5r4 : enables, ISO
